Relations of Homo sapiens SP6 in curated interaction databases, through Pathway Commons

SP6 interacts with CALR (IntAct) [PMID 32814053]; CCZ1 (BioGRID) [PMID 26186194, 28514442, 33961781]; CCZ1B (IntAct/BioGRID) [PMID 26186194, 28514442, 33961781]; DLST (IntAct) [PMID 32814053]; DNAAF3 (IntAct/BioGRID) [PMID 26186194, 28514442, 33961781]; EP300 (IntAct) [PMID 24759103]; GNB2 (IntAct/BioGRID) [PMID 26186194, 28514442]; GPX1 (BioGRID) [PMID 33961781]; HDAC2 (IntAct) [PMID 19088080]; HSPA9 (BioGRID) [PMID 33961781]; HTT (IntAct) [PMID 32814053]; KLHL24 (BioGRID) [PMID 33961781]; KLHL8 (BioGRID) [PMID 33961781]; MALSU1 (IntAct/BioGRID) [PMID 32296183]; MON1A (IntAct/BioGRID) [PMID 26186194, 28514442, 33961781]; MYO18A (BioGRID) [PMID 26186194]; NEK7 (IntAct) [PMID 32814053]; POGLUT3 (BioGRID) [PMID 33961781]; PRKACA (IntAct) [PMID 32814053]; PSEN2 (IntAct) [PMID 32814053]; PTGER3 (BioGRID) [PMID 33961781]; RACGAP1 (IntAct/BioGRID) [PMID 32203420]; RMC1 (IntAct/BioGRID) [PMID 26186194, 28514442, 33961781]; RNF31 (BioGRID) [PMID 27545878]; SEMG1 (BioGRID) [PMID 33961781].
SP6 interacts with SIN3A (IntAct) [PMID 19088080]; SOD1 (IntAct) [PMID 32814053]; SORL1 (IntAct/BioGRID) [PMID 26186194, 28514442, 33961781]; SPHK1 (IntAct) [PMID 24759103]; SSBP1 (BioGRID) [PMID 33961781]; TGFBR2 (IntAct) [PMID 19088080, 32814053]; TRAF7 (IntAct/BioGRID) [PMID 26186194, 28514442, 33961781].